# Scheie syndrome

Organism: Drosophila melanogaster
Source: Alliance of Genome Resources disease annotations
Evidence codes: IEA electronic annotation

A mucopolysaccharidosis characterized by corneal clouding, facial dysmorphism and normal lifespan.

Associated genes (1):
- Idua (alpha-L-iduronidase): implicated via orthology, IEA based on IDUA (Hsa)

Identifier: DOID:0060222
Synonyms: MPS1-S; MPS5; MPS V; mucopolysaccharidosis 5; mucopolysaccharidosis I S; mucopolysaccharidosis Is
Parent terms: is a mucopolysaccharidosis I; is a syndrome
